Organism: Mus musculus
Source: Enrichr library MGI Mammalian Phenotype 2017
Set type: genes associated with a phenotype

Genes (66):
- Abca2 (ATP-binding cassette, sub-family A member 2)
- Brinp1 (bone morphogenic protein/retinoic acid inducible neural specific 1)
- Cers6 (ceramide synthase 6)
- Chat (choline O-acetyltransferase)
- Chrna4 (cholinergic receptor, nicotinic, alpha polypeptide 4)
- Clock (clock circadian regulator)
- CMAHP
- Col18a1 (collagen, type XVIII, alpha 1)
- Comt (catechol-O-methyltransferase)
- Crebbp (CREB binding protein)
- Crebrf (CREB3 regulatory factor)
- Ddc (dopa decarboxylase)
- Dgkb (diacylglycerol kinase, beta)
- Hrh2 (histamine receptor H2)
- Dnajc28 (DnaJ heat shock protein family (Hsp40) member C28)
- Drd3 (dopamine receptor D3)
- Eif4ebp3 (eukaryotic translation initiation factor 4E binding protein 3)
- Esr1 (estrogen receptor 1 (alpha))
- Fmr1 (fragile X messenger ribonucleoprotein 1)
- Gad2 (glutamic acid decarboxylase 2)
- Glycam1 (glycosylation dependent cell adhesion molecule 1)
- Gria1 (glutamate receptor, ionotropic, AMPA1 (alpha 1))
- Gria4 (glutamate receptor, ionotropic, AMPA4 (alpha 4))
- Hcrt (hypocretin)
- Htr2a (5-hydroxytryptamine (serotonin) receptor 2A)
- Htt (huntingtin)
- Ilk (integrin linked kinase)
- Impa1 (inositol (myo)-1(or 4)-monophosphatase 1)
- L2hgdh (L-2-hydroxyglutarate dehydrogenase)
- Limk1 (LIM domain kinase 1)
- Lmtk3 (lemur tyrosine kinase 3)
- Lpar5 (lysophosphatidic acid receptor 5)
- Lrrtm1 (leucine rich repeat transmembrane neuronal 1)
- Fez1 (fasciculation and elongation protein zeta 1)
- Macrod2 (mono-ADP ribosylhydrolase 2)
- Mcam (melanoma cell adhesion molecule)
- Mecp2 (methyl CpG binding protein 2)
- Mir128-2 (microRNA 128-2)
- Mir34a (microRNA 34a)
- Psap (prosaposin)
- Nab2 (Ngfi-A binding protein 2)
- Nat8l (N-acetyltransferase 8-like)
- Ndfip2 (Nedd4 family interacting protein 2)
- Nrxn2 (neurexin II)
- Ntsr1 (neurotensin receptor 1)
- Oprm1 (opioid receptor, mu 1)
- Pcdh18 (protocadherin 18)
- Pde4b (phosphodiesterase 4B, cAMP specific)
- Pde4dip (phosphodiesterase 4D interacting protein (myomegalin))
- Per1 (period circadian clock 1)
- Pnpla6 (patatin-like phospholipase domain containing 6)
- Ptpru (protein tyrosine phosphatase receptor type U)
- Rad23b (RAD23 homolog B, nucleotide excision repair protein)
- Rai1 (retinoic acid induced 1)
- Rgs4 (regulator of G-protein signaling 4)
- Rnf10 (ring finger protein 10)
- Shank3 (SH3 and multiple ankyrin repeat domains 3)
- Slc18a3 (solute carrier family 18 (vesicular monoamine), member 3)
- Slc6a3 (solute carrier family 6 (neurotransmitter transporter, dopamine), member 3)
- Sptbn4 (spectrin beta, non-erythrocytic 4)
- Srr (serine racemase)
- Tmod2 (tropomodulin 2)
- Tsc1 (TSC complex subunit 1)
- Tsc2 (TSC complex subunit 2)
- Wfs1 (wolframin ER transmembrane glycoprotein)
- Zdhhc17 (zinc finger, DHHC domain containing 17)

Gene list: MP:0002574 increased vertical activity
